# FOXF2 (forkhead box F2)

Organism: Homo sapiens
Source: ChEA3 tissue library, prostate
Content: genes co-expressed with the factor in samples of this tissue

Co-expressed genes (300):
RP11-382A20.3, NTS, SLITRK3, MTRNR2L3, MANEA, ATP1B1, RP11-589F5.4, CSMD1, ADGRG6, LUZP2, AIDA, ZFHX3, MMP16, SLCO3A1, RP11-288G3.4, ZBTB43, NETO1, DENND1B, DDX6, BROX, GASK1B, SVIP, HSPA8P8, LTN1, ZNF91,
MYO6, ZNF730, RP5-1132H15.2, OCLN, PCDH11Y, ATP11A, PLCB4, RP11-1275J23.3, CCNI, NRG3, TRPS1, VTA1, MARVELD2, CLCN3, FBXL17, LRBA, PKNOX2, NCAM2, SESN1, BARD1, TULP4, CDK8, PCDHGB1, MIMS2, RIMS1,
C16orf96, RAB19, RP11-512M8.5, RP11-51L5.5, L34079.2, MME, RP11-700P18.2, UFL1, ZBTB34, MRPS36P1, CD164, GOLPH3L, CAMK2N1, RP11-467L13.5, ST7, ZNF680, XXBAC-B33L19.10, HSP90AB2P, RP4-725G10.3, SLC39A10, CDC42SE2, MYH10, CH17-260O16.1, TMEM140, DISP2,
KCNN2, IGHV3OR16-12, PPP3CA, SLC44A1, SLC30A4, RP11-288E14.2, EEF1DP8, STRBP, ELOVL6, TEKTL1, RP11-96O20.4, NSD1, HNRNPA3P6, RP11-1267H10.3, EFHC2, AC016739.2, EIF4EP2, SEPTIN11, MAP1B, CDC42BPA, SALL4P5, RP11-384C12.1, CPNE3, GLULP3, ZIK1,
ZNF132, RPL23AP28, PRMT9, RP11-285M22.2, DSEL, RP1-309K20.6, PABPC5, STUM, ZNF253, TANC1, TCEA1P2, AC003002.4, USP17L8, EEF1B2P5, TP53TG3E, RP11-40G16.1, RABL3, ZNF736, AC114755.7, ZNF260, RP3-514P16.1, RP13-582O9.6, CTD-2331H12.8, RP11-195E2.1, AC004076.9,
CTRB1, AC023283.1, BTD, RP11-106M7.4, REEP3, HNRNPA3P3, CMTM4, RP11-326E7.1, KRABD2, RP11-548K12.5, TARS3, SLC16A14P1, SCD, NAT2, GULP1, ZNF770, BMPR2, SNRPEP5, SALL2, FAM27D1, DSC2, TMEM41B, ATP7A, HOXB1, AC004461.4,
GUSBP9, RP11-493E3.2, CTC-398G3.6, CTD-2224J9.7, UGT2B15, CPEB4, RP11-453D16.2, EEF1GP4, RDH12, CH17-140K24.8, TBC1D9, MOB1B, EPHA6, OR5M7P, SETP7, SPTLC1P4, RPL6P21, RBMY2KP, TMEM33, ZNF256, ST13, FOXO3, BNIP3L, BCHE, PCDHB18P,
Z83313.1, WDR72, LYPD8, SLC25A30, TMEM144, FOLH1, NIPSNAP3A, MACIR, STEAP2, AC144838.3, DDO, NACAP5, ZNF679, ZNF772, EIF4A1P4, HOMEZ, TDP1, ZNF883, RINL, SNTB2, MYRIP, OASL, KIF5B, AGPAT3, CHP1,
CH17-124M20.1, ARMC8P1, KDM6A, LMX1B, ZNF648, SMIM10L1, MMUT, PMS2, OR6C68, USP9Y, RMND5A, ZNF736P6Y, GRAMD1C, ARID2, ENPP5, ZFY, GSE1, RP11-805F19.4, SLX9P1, HEPN1, CARNMT1, RP13-362E11.3, ZNF749, UNC93B7, PDE10A,
RPL17P22, PIGN, GSG1L, BICRAL, PCDHGA1, CCT8L1P, MTRNR2L6, TTC3P1, ZNF778, OR7E5P, AC007325.3, AC023491.1, CTC-554D6.1, SEL1L3, TMEM185AP1, GRB10, GSK3B, LRRN1, EXPH5, BCRP4, RP11-267C16.2, RPL27AP, AC010970.2, GPR63, ZNF736P1Y,
RP11-51L5.7, DBT, FAM120C, RANBP3L, E2F6P1, OSBPL9P2, RP11-440J4.2, JPT2, PLAGL2, ATP5F1AP2, PTPRS, SERINC3, PCDHGB5, APH1B, RPS20P10, RP11-1415C14.4, NFAT5, FETUB, RP11-255H23.2, ZNF658B, PLGRKT, CSRNP3, AC138645.1, RAB6C, OR51A9P,
KRT126P, ANKRD28, RP11-64C12.9, REST, MCHR2, KLHL1, AP1G1, FAM117A, ELMOD2, HACL1, OR7E37P, FOXN3, NAALADL2, ARHGAP42P3, RP3-466I7.1, ZNF134, TCAIM, SH3RF1, CTC-512J14.5, ALDH6A1, CCNG1, USP46, CTB-52I2.3, RP11-163O19.10, PABPC1
